# receptor internalization (GO:0031623)

Organism: Homo sapiens
Source: miEAA, GO Annotations indirect mature

microRNAs (738):
hsa-miR-921, hsa-miR-4426, hsa-miR-493-3p, hsa-miR-130a-5p, hsa-miR-3184-5p, hsa-miR-4668-5p, hsa-miR-3127-3p, hsa-miR-23b-5p, hsa-miR-875-3p, hsa-miR-1301-3p, hsa-miR-665, hsa-miR-4677-3p, hsa-miR-100-5p, hsa-miR-7515, hsa-miR-2054, hsa-miR-208b-5p, hsa-miR-1225-3p, hsa-miR-582-5p, hsa-miR-485-5p, hsa-miR-185-3p, hsa-miR-503-5p, hsa-miR-376a-5p, hsa-miR-130b-3p, hsa-miR-602, hsa-miR-3681-3p,
hsa-miR-4755-3p, hsa-miR-338-5p, hsa-miR-661, hsa-miR-519c-3p, hsa-miR-122-5p, hsa-miR-4668-3p, hsa-miR-3173-3p, hsa-miR-4472, hsa-miR-574-3p, hsa-miR-6854-3p, hsa-miR-4252, hsa-miR-6783-5p, hsa-miR-423-3p, hsa-miR-4639-3p, hsa-miR-4462, hsa-miR-3529-3p, hsa-miR-374c-5p, hsa-miR-30e-5p, hsa-miR-6809-3p, hsa-miR-575, hsa-miR-4799-3p, hsa-miR-203a-3p, hsa-miR-3187-3p, hsa-miR-4766-5p, hsa-miR-19b-3p,
hsa-let-7c-5p, hsa-miR-6840-3p, hsa-miR-4308, hsa-miR-4632-5p, hsa-miR-4662b, hsa-miR-5047, hsa-miR-4666a-3p, hsa-miR-1227-3p, hsa-miR-5010-5p, hsa-miR-5004-3p, hsa-miR-6796-3p, hsa-miR-30e-3p, hsa-miR-6504-3p, hsa-miR-218-5p, hsa-miR-30a-3p, hsa-miR-3912-3p, hsa-miR-6788-5p, hsa-miR-5004-5p, hsa-miR-1976, hsa-miR-6782-5p, hsa-miR-520d-5p, hsa-miR-5007-3p, hsa-miR-656-3p, hsa-miR-567, hsa-miR-4447,
hsa-miR-3911, hsa-let-7f-5p, hsa-miR-6088, hsa-miR-9-5p, hsa-miR-7159-5p, hsa-miR-3915, hsa-miR-4452, hsa-miR-6884-5p, hsa-miR-125b-5p, hsa-miR-195-5p, hsa-miR-100-3p, hsa-miR-6862-3p, hsa-miR-4647, hsa-miR-1233-5p, hsa-miR-28-3p, hsa-miR-365b-3p, hsa-miR-8070, hsa-miR-3126-5p, hsa-miR-670-3p, hsa-miR-4514, hsa-miR-8052, hsa-miR-6780b-5p, hsa-miR-548x-3p, hsa-miR-130a-3p, hsa-miR-1184,
hsa-miR-4645-5p, hsa-miR-520g-3p, hsa-miR-539-3p, hsa-miR-3122, hsa-miR-4270, hsa-miR-6787-5p, hsa-miR-485-3p, hsa-miR-3150b-3p, hsa-miR-4705, hsa-miR-2115-5p, hsa-miR-4516, hsa-miR-30c-1-3p, hsa-miR-6766-5p, hsa-miR-455-3p, hsa-miR-197-3p, hsa-miR-6753-5p, hsa-miR-548ar-3p, hsa-miR-6778-3p, hsa-miR-4727-3p, hsa-miR-16-5p, hsa-miR-6859-5p, hsa-miR-362-3p, hsa-miR-2116-3p, hsa-miR-193b-5p, hsa-miR-499b-3p,
hsa-miR-6516-3p, hsa-miR-92a-3p, hsa-miR-27a-3p, hsa-miR-6749-3p, hsa-miR-3622b-5p, hsa-miR-4326, hsa-miR-6883-5p, hsa-miR-7152-5p, hsa-miR-2277-3p, hsa-miR-340-3p, hsa-miR-194-3p, hsa-miR-3183, hsa-miR-518a-5p, hsa-miR-6729-3p, hsa-miR-765, hsa-miR-126-3p, hsa-miR-1910-5p, hsa-miR-133a-3p, hsa-miR-1302, hsa-miR-548a-3p, hsa-miR-204-5p, hsa-miR-181c-5p, hsa-miR-654-5p, hsa-miR-6881-3p, hsa-miR-5688,
hsa-miR-938, hsa-miR-4262, hsa-miR-302c-3p, hsa-miR-608, hsa-miR-519a-3p, hsa-miR-134-5p, hsa-miR-5194, hsa-miR-497-5p, hsa-miR-4470, hsa-miR-605-3p, hsa-miR-107, hsa-miR-6748-5p, hsa-miR-548aq-3p, hsa-miR-4742-5p, hsa-miR-30b-3p, hsa-miR-4789-3p, hsa-miR-6832-3p, hsa-miR-3163, hsa-miR-9500, hsa-miR-6733-3p, hsa-miR-34a-5p, hsa-miR-487b-5p, hsa-miR-548t-5p, hsa-miR-6834-3p, hsa-miR-6771-3p,
hsa-miR-302f, hsa-miR-6133, hsa-miR-4740-3p, hsa-miR-522-3p, hsa-miR-1247-3p, hsa-miR-1270, hsa-miR-34c-5p, hsa-miR-769-3p, hsa-miR-4676-5p, hsa-miR-4510, hsa-miR-146a-5p, hsa-miR-3613-3p, hsa-miR-7843-5p, hsa-miR-548f-3p, hsa-miR-620, hsa-miR-22-3p, hsa-miR-1205, hsa-miR-5197-3p, hsa-miR-183-5p, hsa-miR-4796-3p, hsa-miR-4298, hsa-miR-4690-3p, hsa-miR-6126, hsa-miR-548bb-3p, hsa-miR-3120-3p,
hsa-miR-25-3p, hsa-miR-377-3p, hsa-miR-8084, hsa-miR-6129, hsa-miR-625-5p, hsa-miR-106a-5p, hsa-miR-3158-5p, hsa-miR-3916, hsa-miR-411-5p, hsa-miR-4795-5p, hsa-miR-4789-5p, hsa-miR-526b-3p, hsa-miR-548j-3p, hsa-miR-4525, hsa-miR-6513-5p, hsa-miR-4464, hsa-miR-499a-3p, hsa-miR-202-3p, hsa-miR-6852-5p, hsa-miR-3978, hsa-miR-558, hsa-miR-4533, hsa-miR-4683, hsa-miR-924, hsa-miR-6784-3p,
hsa-miR-320a-3p, hsa-miR-1306-3p, hsa-miR-224-3p, hsa-miR-15b-5p, hsa-miR-365a-3p, hsa-miR-4722-3p, hsa-miR-6891-3p, hsa-miR-8080, hsa-miR-105-5p, hsa-miR-6870-5p, hsa-miR-4701-5p, hsa-miR-6879-5p, hsa-miR-3202, hsa-miR-450a-1-3p, hsa-miR-6812-5p, hsa-miR-326, hsa-miR-3155a, hsa-miR-483-5p, hsa-miR-6739-5p, hsa-miR-199a-5p, hsa-miR-140-3p, hsa-miR-4684-5p, hsa-miR-3913-5p, hsa-miR-7106-5p, hsa-miR-6893-5p,
hsa-miR-6734-5p, hsa-miR-548e-3p, hsa-miR-4643, hsa-miR-302d-3p, hsa-miR-3616-5p, hsa-miR-152-5p, hsa-miR-4708-5p, hsa-miR-19b-1-5p, hsa-miR-663a, hsa-miR-335-3p, hsa-miR-6769b-5p, hsa-miR-3609, hsa-miR-210-3p, hsa-miR-644a, hsa-miR-6511b-3p, hsa-miR-205-5p, hsa-miR-4779, hsa-miR-6776-5p, hsa-let-7a-5p, hsa-miR-6737-5p, hsa-miR-19a-5p, hsa-miR-5703, hsa-miR-298, hsa-miR-1294, hsa-miR-296-5p,
hsa-miR-877-5p, hsa-miR-7977, hsa-miR-660-3p, hsa-miR-6791-3p, hsa-miR-4455, hsa-miR-636, hsa-miR-216b-3p, hsa-miR-190a-3p, hsa-miR-627-3p, hsa-miR-5697, hsa-miR-760, hsa-miR-297, hsa-miR-1914-3p, hsa-miR-4753-3p, hsa-miR-30b-5p, hsa-miR-3116, hsa-miR-6077, hsa-miR-5693, hsa-miR-4465, hsa-miR-7151-3p, hsa-miR-99a-3p, hsa-miR-142-3p, hsa-miR-4728-5p, hsa-miR-6742-3p, hsa-miR-4276,
hsa-miR-7111-3p, hsa-miR-4531, hsa-miR-548c-3p, hsa-miR-3074-5p, hsa-miR-1255a, hsa-miR-340-5p, hsa-miR-34b-3p, hsa-miR-660-5p, hsa-miR-4271, hsa-miR-573, hsa-miR-4443, hsa-miR-597-3p, hsa-miR-376c-3p, hsa-miR-1827, hsa-miR-6829-3p, hsa-miR-6838-5p, hsa-miR-143-5p, hsa-miR-4277, hsa-miR-487a-3p, hsa-miR-20b-5p, hsa-miR-8064, hsa-miR-3125, hsa-miR-552-3p, hsa-miR-6081, hsa-miR-4460,
hsa-miR-6511a-3p, hsa-miR-7847-3p, hsa-miR-214-5p, hsa-miR-181d-5p, hsa-miR-548az-3p, hsa-miR-19b-2-5p, hsa-miR-101-5p, hsa-miR-96-3p, hsa-miR-330-5p, hsa-miR-3910, hsa-miR-1265, hsa-miR-4784, hsa-miR-6780a-3p, hsa-miR-1208, hsa-miR-455-5p, hsa-miR-3190-5p, hsa-miR-448, hsa-let-7e-5p, hsa-miR-6754-5p, hsa-miR-7-2-3p, hsa-miR-627-5p, hsa-miR-2117, hsa-miR-6785-5p, hsa-miR-3140-3p, hsa-miR-29c-3p,
hsa-miR-6802-3p, hsa-miR-8068, hsa-miR-23a-3p, hsa-miR-6808-5p, hsa-miR-6867-5p, hsa-miR-361-3p, hsa-miR-140-5p, hsa-miR-4670-5p, hsa-miR-4738-3p, hsa-miR-548h-3p, hsa-miR-767-5p, hsa-miR-4672, hsa-miR-30a-5p, hsa-miR-6807-5p, hsa-miR-6836-3p, hsa-miR-3182, hsa-miR-6750-5p, hsa-miR-30c-5p, hsa-miR-130b-5p, hsa-miR-424-5p, hsa-miR-4747-5p, hsa-miR-4458, hsa-miR-548at-5p, hsa-miR-593-5p, hsa-miR-93-5p,
hsa-miR-5190, hsa-miR-642b-3p, hsa-miR-6769a-5p, hsa-miR-125a-3p, hsa-miR-149-3p, hsa-miR-380-3p, hsa-miR-4662a-5p, hsa-miR-302c-5p, hsa-miR-4521, hsa-miR-136-5p, hsa-miR-1249-5p, hsa-miR-548s, hsa-miR-331-5p, hsa-miR-571, hsa-miR-4710, hsa-miR-5685, hsa-miR-4756-5p, hsa-miR-23b-3p, hsa-miR-186-5p, hsa-miR-5196-5p, hsa-miR-17-5p, hsa-miR-6832-5p, hsa-miR-5001-3p, hsa-miR-4519, hsa-let-7g-5p,
hsa-miR-764, hsa-miR-939-3p, hsa-miR-29a-3p, hsa-miR-6778-5p, hsa-miR-335-5p, hsa-miR-8485, hsa-miR-6821-3p, hsa-miR-1252-3p, hsa-miR-143-3p, hsa-miR-6780a-5p, hsa-miR-28-5p, hsa-miR-153-3p, hsa-miR-219a-1-3p, hsa-miR-3937, hsa-miR-548ah-5p, hsa-miR-92b-3p, hsa-miR-98-5p, hsa-miR-887-5p, hsa-miR-6738-5p, hsa-miR-29b-2-5p, hsa-miR-95-3p, hsa-miR-4791, hsa-miR-324-3p, hsa-miR-6128, hsa-miR-4468,
hsa-miR-4456, hsa-miR-3622a-3p, hsa-miR-106b-5p, hsa-miR-4495, hsa-miR-495-3p, hsa-miR-4685-5p, hsa-miR-541-3p, hsa-miR-4632-3p, hsa-miR-6797-5p, hsa-miR-1281, hsa-miR-1251-3p, hsa-miR-150-5p, hsa-miR-544a, hsa-miR-6791-5p, hsa-miR-26a-5p, hsa-miR-6781-5p, hsa-miR-4691-5p, hsa-miR-1296-3p, hsa-miR-411-3p, hsa-miR-20a-5p, hsa-miR-505-3p, hsa-miR-153-5p, hsa-miR-4706, hsa-miR-548ae-3p, hsa-miR-1303,
hsa-miR-329-5p, hsa-miR-491-5p, hsa-miR-6823-5p, hsa-miR-23a-5p, hsa-miR-588, hsa-miR-421, hsa-let-7i-5p, hsa-miR-1911-3p, hsa-miR-548n, hsa-miR-8073, hsa-miR-4722-5p, hsa-miR-655-3p, hsa-miR-6834-5p, hsa-miR-609, hsa-miR-4645-3p, hsa-miR-4524b-3p, hsa-miR-548an, hsa-miR-124-3p, hsa-miR-548z, hsa-miR-155-5p, hsa-miR-4436b-3p, hsa-miR-4665-5p, hsa-miR-484, hsa-miR-3934-5p, hsa-miR-128-3p,
hsa-miR-6875-5p, hsa-miR-4500, hsa-miR-5193, hsa-miR-4673, hsa-miR-194-5p, hsa-miR-331-3p, hsa-miR-6829-5p, hsa-miR-548d-3p, hsa-miR-30d-5p, hsa-miR-6783-3p, hsa-miR-4463, hsa-miR-6728-3p, hsa-miR-6758-3p, hsa-miR-7113-5p, hsa-miR-149-5p, hsa-miR-342-5p, hsa-miR-4441, hsa-miR-6856-3p, hsa-miR-548ac, hsa-miR-103a-3p, hsa-miR-584-3p, hsa-miR-6715b-5p, hsa-miR-6891-5p, hsa-miR-15a-5p, hsa-miR-4529-5p,
hsa-miR-3975, hsa-miR-1305, hsa-miR-1261, hsa-miR-6756-3p, hsa-miR-4293, hsa-miR-5698, hsa-miR-1286, hsa-miR-3612, hsa-miR-122-3p, hsa-miR-615-3p, hsa-miR-6742-5p, hsa-miR-4292, hsa-miR-7-5p, hsa-miR-125a-5p, hsa-miR-181a-5p, hsa-miR-26b-5p, hsa-miR-383-3p, hsa-miR-4708-3p, hsa-miR-4279, hsa-miR-4733-5p, hsa-miR-4725-3p, hsa-miR-873-5p, hsa-miR-7853-5p, hsa-miR-6849-3p, hsa-miR-342-3p,
hsa-let-7b-5p, hsa-miR-5011-5p, hsa-miR-548am-3p, hsa-miR-1908-5p, hsa-miR-6872-3p, hsa-miR-4493, hsa-miR-127-3p, hsa-miR-3201, hsa-miR-548au-3p, hsa-miR-6809-5p, hsa-miR-1260b, hsa-miR-4723-5p, hsa-miR-6825-5p, hsa-miR-99b-3p, hsa-miR-3973, hsa-miR-1238-3p, hsa-miR-23c, hsa-miR-425-5p, hsa-miR-4316, hsa-miR-1255b-2-3p, hsa-miR-223-3p, hsa-miR-1229-3p, hsa-miR-329-3p, hsa-miR-3153, hsa-miR-423-5p,
hsa-miR-338-3p, hsa-miR-6819-5p, hsa-miR-382-5p, hsa-miR-29b-3p, hsa-miR-2114-5p, hsa-miR-590-3p, hsa-miR-4709-5p, hsa-miR-3155b, hsa-miR-1255b-5p, hsa-miR-215-5p, hsa-miR-3924, hsa-miR-4775, hsa-miR-5586-3p, hsa-miR-3662, hsa-miR-500b-3p, hsa-miR-29a-5p, hsa-miR-6747-5p, hsa-miR-192-5p, hsa-miR-6070, hsa-miR-4664-5p, hsa-miR-3174, hsa-let-7d-5p, hsa-miR-545-3p, hsa-miR-4434, hsa-miR-3117-5p,
hsa-miR-4720-5p, hsa-miR-877-3p, hsa-miR-3928-3p, hsa-miR-603, hsa-miR-195-3p, hsa-miR-3199, hsa-miR-3121-3p, hsa-miR-6086, hsa-miR-548ah-3p, hsa-miR-378a-3p, hsa-miR-126-5p, hsa-miR-5588-5p, hsa-miR-1252-5p, hsa-miR-182-3p, hsa-miR-4802-3p, hsa-miR-527, hsa-miR-34b-5p, hsa-miR-2052, hsa-miR-2276-3p, hsa-miR-6886-3p, hsa-miR-6130, hsa-miR-1468-5p, hsa-miR-30d-3p, hsa-miR-6857-5p, hsa-miR-4438,
hsa-miR-6165, hsa-miR-541-5p, hsa-miR-200a-3p, hsa-miR-302b-5p, hsa-miR-532-5p, hsa-miR-940, hsa-miR-365a-5p, hsa-miR-4670-3p, hsa-miR-6127, hsa-miR-3689b-3p, hsa-miR-6090, hsa-miR-339-5p, hsa-miR-6727-3p, hsa-miR-510-3p, hsa-miR-18a-3p, hsa-miR-6756-5p, hsa-miR-4284, hsa-miR-1275, hsa-miR-4711-5p, hsa-miR-4749-5p, hsa-miR-6792-3p, hsa-miR-4282, hsa-miR-375-3p, hsa-miR-127-5p, hsa-miR-3664-3p,
hsa-miR-4269, hsa-miR-633, hsa-miR-650, hsa-miR-4760-3p, hsa-miR-3188, hsa-miR-486-3p, hsa-miR-224-5p, hsa-miR-147a, hsa-miR-221-5p, hsa-miR-3941, hsa-miR-3194-5p, hsa-miR-642a-3p, hsa-miR-1299, hsa-miR-766-5p, hsa-miR-6499-3p, hsa-miR-3194-3p, hsa-miR-6768-5p, hsa-miR-1297, hsa-miR-1228-3p, hsa-miR-6895-3p, hsa-miR-381-3p, hsa-miR-365b-5p, hsa-miR-24-3p, hsa-miR-548az-5p, hsa-miR-936,
hsa-miR-302d-5p, hsa-miR-4739, hsa-miR-216a-3p, hsa-miR-4761-3p, hsa-miR-101-3p, hsa-miR-4450, hsa-miR-520h, hsa-miR-3689a-3p, hsa-miR-30c-2-3p, hsa-miR-4770, hsa-miR-487a-5p, hsa-miR-4999-3p, hsa-miR-1226-3p, hsa-miR-1321, hsa-miR-27b-3p, hsa-miR-6799-5p, hsa-miR-520b-3p, hsa-miR-6837-5p, hsa-miR-6822-5p, hsa-miR-574-5p, hsa-miR-711, hsa-miR-548aj-3p, hsa-miR-183-3p, hsa-miR-651-3p, hsa-miR-6769b-3p,
hsa-miR-3688-5p, hsa-miR-4692, hsa-miR-6747-3p, hsa-miR-7111-5p, hsa-miR-5702, hsa-miR-6079, hsa-miR-6858-3p, hsa-miR-1273h-5p, hsa-miR-583, hsa-miR-4748, hsa-miR-6794-3p, hsa-miR-3677-5p, hsa-miR-6072, hsa-miR-3143, hsa-miR-7850-5p, hsa-miR-1236-3p, hsa-miR-6827-3p, hsa-miR-4697-3p, hsa-miR-4435, hsa-miR-4517, hsa-miR-4795-3p, hsa-miR-5087, hsa-miR-6864-5p, hsa-miR-1-3p, hsa-miR-92a-2-5p,
hsa-miR-7-1-3p, hsa-miR-6890-3p, hsa-miR-2467-5p, hsa-miR-6779-5p, hsa-miR-6735-5p, hsa-miR-196a-5p, hsa-miR-5681a, hsa-miR-519b-3p, hsa-miR-377-5p, hsa-miR-3152-3p, hsa-miR-769-5p, hsa-miR-6760-3p, hsa-miR-1913, hsa-miR-556-5p, hsa-miR-4723-3p, hsa-miR-524-5p, hsa-miR-1304-3p, hsa-miR-889-3p, hsa-miR-211-3p, hsa-miR-181b-5p, hsa-miR-3622b-3p, hsa-miR-5582-3p, hsa-miR-1206, hsa-miR-6733-5p, hsa-miR-7845-5p,
hsa-miR-3689c, hsa-miR-1343-3p, hsa-miR-208a-5p, hsa-miR-498-5p, hsa-miR-3185, hsa-miR-6509-5p, hsa-miR-379-3p, hsa-miR-4651, hsa-miR-433-3p, hsa-miR-519d-3p, hsa-miR-9-3p, hsa-miR-543, hsa-miR-17-3p
